CADASIL
Homo sapiens, DISEASES (Jensen lab), knowledge channel; confidence from 1 to 5

A leukodystrophy characterized by recurrent subcortical ischemic stroke and cognitive impairment.

Identifier: DOID:13945
Synonyms: CADASILM; CASIL; cerebral arteriopathy with subcortical infarcts and leukoencephalopathy; cerebral autosomal dominant arteriopathy with subcortical infarcts and leukoencephalopathy; hereditary dementia, multi infarct type; hereditary multi-infarct dementia
Parent terms: is a leukodystrophy; is a cerebral arterial disease; is a vascular dementia

Genes annotated directly (1):
- NOTCH3 (notch receptor 3): confidence 5, MedlinePlus
